muscle system process
Rattus norvegicus, Gene Ontology annotations

An organ system process carried out at the level of a muscle. Muscle tissue is composed of contractile cells or fibers.

Identifier: GO:0003012
Parent terms: is a system process
Child terms with annotated genes: muscle contraction (213); muscle hypertrophy (64); muscle adaptation (48); relaxation of muscle (29)
Aspect: biological process
Further genes annotated only to more specific terms: 301
Evidence codes: IEA electronic annotation; ISO sequence orthology; ISS sequence or structural similarity

Genes annotated directly (3):
- Col6a1 (collagen type VI alpha 1 chain): acts upstream of or within, ISO
- Gusb (glucuronidase, beta): acts upstream of or within, ISO
- Trim72 (tripartite motif containing 72): involved in, ISS; IEA; ISO
